craniofacial suture morphogenesis
Homo sapiens, Gene Ontology annotations

The process in which any suture between cranial and/or facial bones is generated and organized.

Identifier: GO:0097094
Parent terms: is a anatomical structure morphogenesis; part of bone morphogenesis; part of cranial skeletal system development
Child terms with annotated genes: cranial suture morphogenesis (3)
Aspect: biological process
Evidence codes: IGI genetic interaction; IMP mutant phenotype

Genes annotated directly (6):
- DCANP1 (dendritic cell associated nuclear protein 1): involved in, IGI with TIFAB, NEUROG1 PMID:23419067
- FREM1 (FRAS1 related extracellular matrix 1): involved in, IMP PMID:21931569
- MEGF8 (multiple EGF like domains 8): involved in, IMP PMID:23063620
- NEUROG1 (neurogenin 1): involved in, IGI with TIFAB, DCANP1 PMID:23419067
- RAB23 (RAB23, member RAS oncogene family): involved in, IMP PMID:17503333
- TIFAB (TIFA inhibitor): involved in, IGI with DCANP1, NEUROG1 PMID:23419067

Further genes annotated to more specific terms (3):
TGFB1 TWIST1 MSX2
